microRNA set: short-chain carboxylesterase activity (GO:0034338)
Species: Mus musculus
Database: miEAA, GO Annotations indirect mature

microRNAs (4):
- mmu-miR-3085-3p
- mmu-miR-3470a
- mmu-miR-3064-5p
- mmu-miR-3087-3p
